# PMC7299312-pgen.1008601.s017.xlsx-Normal DM DE association-Unnamed 14 DMPK

Organism: Homo sapiens
Source: Enrichr library Rummagene kinases
Set type: gene sets mined from supplementary tables of open-access papers
Resource: https://rummagene.com/

Genes (60):
ALG6 ANGPTL3 AP1G1 C6 CAV1 CCDC181 CERKL CERS6 CTNNA3 DCHS2 DOCK7 DYNLT3 EFR3B EPHX3 FMN1 GABPB1 GABRA5 GRIN2D HCCS JPH1 KCNQ1 KIF27 KLHL2 LMO3 MRPS9
MXI1 MYH13 NEK10 ORC4 PAPOLA PAX6 PCDHA9 PDE4D PHACTR1 PIWIL1 PLAGL1 POLR2G PSEN1 RBM46 RPS29 SAMD13 SHTN1 SLC5A10 SLC5A12 SMC4 SNAP91 SOX5 SUZ12 TBC1D1 TBC1D4
TMEM108 TOLLIP TOX2 TPX2 TRIM27 VCL WASHC4 WDR27 YEATS4 ZNF280D

Study: PMC7299312
